# establishment of protein localization to extracellular region

Organism: Macaca mulatta
Source: Gene Ontology annotations
Aspect: biological process
Evidence codes: IEA electronic annotation

The directed movement of a protein to a specific location within the extracellular region.

Genes annotated directly (3):
- LRRC32 (leucine rich repeat containing 32): involved in, IEA
- LTBP1 (latent transforming growth factor beta binding protein 1): involved in, IEA
- LTBP2 (latent transforming growth factor beta binding protein 2): involved in, IEA

Further genes annotated to more specific terms (56):
NXPE3 GOLPH3 GPLD1 CRLF1 TANGO6 PRF1 WLS MIA2 BLOC1S6 A0A5F7ZGV6 TMEM167A HNF1B NAGPA ERP29 FSHR GSDMD CPLX3 STX1A TANGO2 ABCA1 MAFA FSHB CPLX1 HNF1A TVP23B
SVBP MON1A ARFGAP3 SNX19 RAB11B SEL1L TVP23A AFM F6VJJ8 A0A5F7ZN59 LOC706599 PTPRN2 C1QTNF5 SNAPIN PTPRN SLC30A8 PORCN MTTP LOC114677063 EDNRB A0A1D5QR40 RAB3A PRKACA RAB11FIP2 FGG
HPS6 PARK7 MIA3 A0A1D5RL51 VIP CAVIN1

Identifier: GO:0035592
Synonyms: establishment of protein localisation in extracellular region; establishment of protein localization in extracellular region
Parent terms: is a establishment of protein localization
Child terms with annotated genes: protein secretion (55); protein transport within extracellular region (1)
